Organism: Homo sapiens
Source: DGIdb

Targets (5):
- AVPR1B (arginine vasopressin receptor 1B): inhibitor; ChEMBL, GuideToPharmacology, TTD
- OXTR (oxytocin receptor): inhibitor; GuideToPharmacology, TTD
- AVPR1A (arginine vasopressin receptor 1A): inhibitor; GuideToPharmacology, TTD
- AVPR2 (arginine vasopressin receptor 2): inhibitor; GuideToPharmacology, TTD
- AR (androgen receptor): DTC

Compound: NELIVAPTAN
